# Flocculus (part 1 of 2)

Organism: Mus musculus (genes given as human orthologs)
Source: Harmonizome dataset Allen Brain Atlas Adult Mouse Brain Tissue Gene Expression Profiles
Set type: tissue
Association: gene-tissue associations by differential expression of gene across tissues
Measurement: gene expression by in situ hybridization

the small lobe of the cerebellum at the posterior border of the middle cerebellar peduncle anterior to the biventer lobule that receives input from the inferior and medial vestibular nuclei and sends fibers back to the vestibular nuclei, and processes and integrates these signals to allow for the constant maintenance of balance (Uber Anatomy Ontology, UBERON_0001063)

High expression (1462):
ME3, SERPINB9, MUC6, SH2D4B, TMC5, TAS2R40, RIMS1, PATL1, OXGR1, STK32B, PTPRN2, KCTD18, AADACL4, CD28, KY, ATN1, PSORS1C2, GATA4, PROKR1, SH3BP1, LRRC26, PLA2G2D, TMEM154, CNOT9, SCN10A,
A4GNT, YPEL2, AVEN, TRPT1, PCBD2, ANAPC11, TMEM234, PLAG1, SLC25A16, GPR132, ZNHIT6, CYP4F12, TAS1R2, SFRP5, SMC6, SLC25A44, FOSL1, HOXD1, CXCR5, SPATA31G1, OR51B6, TAS2R14, ZER1, ABCA8, C6orf136,
MS4A13, GOLGA1, TBX19, SPATC1, MED12, PGGT1B, MICAL3, ZC3H4, CA7, GNPDA1, MUTYH, C15orf61, MORC2, TEX13A, BCL6, ZHX2, TSLIG3A, ZNF526, SLC25A19, ZFP82, NXNL1, PLA2G4D, PIK3R3, HOXB9, FANCG,
INPP5B, CYP20A1, MTUS1, ESRP1, ADCK2, BLK, PBX2, ADGRF2P, ACKR5, PHLDB1, DGKK, RARG, SOX6, PEX10, POLR1B, CDC37, CIRSR, HACL2, ZC3H12B, MARCHF4, SHPRH, RTL4, KCNK18, PCGF1, RASGRP4,
BDKRB1, C1orf116, MREG, PIK3C2A, FAM117A, GPBAR1, GATA3, SERTAD2, PDX1, SLC25A30, LOC81691, FSD2, LY6G6C, HOXC5, SOS2, WFDC1, NARS2, RNF43, SLC36A3, AMER3, XYLB, ABCA6, DHDH, GALR3, MYCT1,
CHST14, COL4A6, ANKRD40, LMNB2, MTMR9, KAT6A, GFY, DAB1, VSIG10, SYNPO, AKT2, ORC2, BOLA3, CCL13, SH3GL1, TRARG1, SOS1, GTF3C4, USP28, GPRC5C, DRC5, RPGRIP1, PPP6R1, SFTPA1, NMNAT2,
TMEM100, RIMKLA, TSPAN9, ACY3, TOR3A, ISX, WIPF1, MYADM, NFIC, SSH2, SAXO2, LRRC32, GDF2, BOC, USP24, ING3, ARRB1, SON, MMS19, LAG3, ZNF865, RSBN1, CATSPER1, TLE3, ARHGAP33,
GSTM5, PCED1A, CCDC83, COA4, STXBP5L, KLHL3, GJA5, NCKAP5, NAGA, SPATA13, XKR8, PODNL1, OLR1, ZNF560, ARAP3, ST8SIA2, RBPJ, FOXD3, ZFP36L1, DEPDC5, ADA, SCNN1A, DAB2IP, SPC24, CYTL1,
HHEX, PAG1, NABP2, CD200R1L, FGF6, FBXL9P, ZNF717, POLR2A, TAF6, SKI, ETV4, HEG1, GPR33, TREH, WDSUB1, SUSD6, BRD2, RADIL, DENND10, LOC728763, ZCCHC8, BARHL2, FOXC1, PHF10, TBX3,
UPF1, MPV17L2, SYNE1, VWA5B1, SNAI2, TBX10, MZB1, CNOT4, MEX3A, TMC3, P2RY13, MESP2, SLC12A7, TERT, DMC1, NMNAT1, ADAMTS12, HIPK1, LPP, FOXP3, CRTC2, IL25, DDX31, SYNDIG1L, ZNF317,
ICOS, CLEC16A, SMC1B, KIF3B, PPP1R17, TP63, SMAGP, TGIF2, STMN2, FGD2, VMAC, UNC119B, ISY1-RAB43, STAG1, SH2D1B, NFE2, CCDC171, TMEM225, RGS3, ZIC2, CDC42EP1, MPPED2, PYCR1, CD226, PIPOX,
SLC22A4, KRT6B, VASN, ARHGEF12, TLL1, CYP4A22, LPAR4, IL2RB, SMPDL3B, SAMD14, MAX, BRD10, SAP130, POU3F4, ZNF598, NUMBL, DPF2, CHDH, MAMDC2, SAMD7, GRXCR2, SNX24, AMBN, TTC28, SIKE1,
SLC35D1, FERRY3, SYVN1, PPP1R10, TBC1D7, ZNF613, PCDHGA5, FBXL20, MYL1, PASK, RAB4A, COMMD7, DVL3, MICALL1, E2F7, TPST2, VSIG4, LAMC1, SULT1C3, SPMIP5, TMC8, SOWAHB, PLA2G2F, ASTN2, HNRNPU,
INTS12, IL17RD, LPCAT3, TMEM174, ANKRD52, KDM6A, DYNLRB2, H4C16, RMND1, TAS2R38, NFE2L3, IL16, MAST2, CERCAM, RPSA, INSM1, XCR1, JMJD1C, SNRK, APEX2, XKR5, MAPKAPK3, GRIN2C, SYNRG, GLDN,
MEI1, ATG10, STOM, EFNB1, ASB11, SP7, SCN11A, PRX, BTG1, MPP7, TUBGCP4, LPAR2, DDAH2, CCDC28B, SOAT1, RAB19, LHFPL1, TRIM3, RPRD2, PTPRB, MEX3D, TMT1B, PLA2G5, CFAP206, C12orf42,
CRIP3, KCNK10, SLCO4A1, KLF5, PXDN, TREML1, PMM2, ART4, TMEM145, CHD7, TMEM132A, NOTCH1, ALKBH4, ONECUT2, CNKSR3, MYOD1, TATDN2, CNNM4, PHF3, IWS1, GID8, ALOX5AP, LSMEM1, TMEM91, RBM20,
CRYZ, TRIR, EXOC7, SPHKAP, C8A, SRRT, SRGAP2, SLC6A17, MYOG, PELP1, LCP1, TMEM120A, TMEM177, FAM227B, NRAS, SPRY1, WHRN, GSTM3, ESCO2, TMEM37, PLSCR4, PLK5, MPP3, JPH1, LURAP1,
CORIN, NREP, RANBP10, LNX2, SIX2, APAF1, WSCD2, CALML5, FUNDC2, TNFRSF17, CBLN3, PAGR1, LIMD1, PWWP2A, FOXH1, OXSM, YKT6, TAS2R39, IGLON5, ASAH2, FKBP5, STAP2, LPXN, ZNF710, ZNF316,
E2F2, NFIA, BUD13, TAS2R46, C1orf21, NXPH3, FARP1, NANP, RCOR2, TEN1, CEP15, CHCT1, SLC35G1, CBLB, RPP25L, CITED2, ALPK2, HERC3, MEAF6, IAPP, TAX1BP3, ZBTB46, PRICKLE3, CEP295NL, ZNF219,
DCHS1, AMELY, MAFB, GDNF, TNFRSF1A, GPR137C, ARFGAP1, RHBDF2, DTD2, ZDHHC6, GORASP2, STRC, RPS6KA1, MYBPC1, CIMAP1D, CD79A, SPHK2, HAND1, FNBP1, ZBTB22, LEP, CDH15, KIF23, SVEP1, AUP1,
OCLN, NPC2, KRT4, CPNE3, PNPLA3, LAP3, PCDHGA8, VGLL3, RAB39A, SNAI1, PTPN22, TIGD5, PIK3CA, PLCH2, ATP4A, AMMECR1L, SRRM4, RBM15B, EIF2AK4, JMJD8, CCL3L3, ITPRIPL2, VKORC1, DUSP5, PLA2G2E,
PPP1R15B, PHLDB2, SLC35D4, POU5F1, ANKDD1B, NOBOX, HSPA14, FABP2, CCR6, UBL7, PLXNB2, LGR5, NCOA3, ZDHHC5, LRRD1, TBC1D2, HIPK3, PCDHGB4, COX20, RHPN2, NUP62, RAI2, LTF, MNAT1, PCDHGB6,
PLA2G7, KRTAP13-2, GUCA1B, STK10, QRFP, NRTN, FXN, TMA7, TEK, COL5A3, OR51S1, ALG8, CNPY1, XKR7, NFATC4, MIF4GD, RABEP2, FOS, ITGB3BP, ANGPT2, TUT7, ALG3, MMP8, PIEZO2, PER2,
SLC2A1, CCPG1, ZP1, ZBTB42, NUMB, PFKFB1, QPCT, PCDHGB7, ZNF23, A1CF, CPPED1, ATP1B2, TSPAN8, SF3A1, TMEM245, ANKLE2, PYCR3, LMX1B, FRS2, PRDM16, CD248, RGL3, KLRB1, SLAMF6, ATP4B,
SH3RF2, DTX2, STYK1, SLC4A1, PARP6, SERPINA6, BRPF1, RASAL3, FAAP20, ZMAT5, EPB41L1, OTOG, RBM47, MICALL2, PITPNM1, ITGB2, KHNYN, WRAP53, GSX2, PSMD10, COMMD3, CBLN1, ANAPC13, GTPBP1, RAB5C,
TGFB3, POMC, TRPM3, CD7, TBL1X, MAPKAPK2, ASIC1, MSH4, CD300A, CHGB, CDKN1B, SFXN5, SMC3, EZR, PIM1, IL24, STRA6, CDK11A, ESAM, ANKK1, GLB1L2, METAP1D, BATF2, LOC100130301, IL1R2,
CHD2, DOCK5, ATXN7L1, SGMS2, TMOD4, RGS1, CCDC117, MMP24, GP1BA, ZIC1, NRN1L, TNS4, FAM107A, PYGM, SHISA2, SOX9, SUZ12, CHRND, BORCS7, TBC1D22B, AMBRA1, ATL2, LRRC39, APOOL, RBMX,
PPP1R13B, CLEC12B, POLD4, BANF2, CELF4, ARHGEF19, TTLL5, JMJD6, CHERP, EXPH5, FCGR1A, H1-0, WDR76, CD151, CTF1, IGFBP2, ETV1, CYP2U1, GRB7, PCDHGC3, SEC14L2, DNAJC12, DOT1L, CARD6, PPFIA1,
ARL11, PRCC, SNRNP27, BNIP5, IL13, FAM219B, FBXO46, SOST, NFIL3, NUMA1, CCDC33, CD2, ZNF473, EOGT, NPL, SKIC3, KYNU, ACER2, ZNF467, OLFML1, GPR142, ID3, NRM, ALS2, RBFA,
PIEZO1, MAD2L2, GBP2, MTCH2, RETREG3, NEUROD1, SLC7A8, GGH, SLC16A11, MC3R, SLC13A4, SIK2, CCNK, CCNI, ST3GAL2, ODF2, MPV17, CD37, PPARD, IGF2BP2, RAD9A, SOSTDC1, ROR2, NDP, ZNF488,
PTGIR, RELN, SPRR3, TRMT5, RPH3AL, GTF2E2, PRKG1, PCP2, CLDN1, C9orf78, TPRKB, PLBD1, RAPGEF3, ELOVL4, MCHR1, OR1N2, TTLL3, RASSF2, CREB3L4, GABRA6, PDE1C, TAFA3, THAP2, RNF207, SIRT5,
FIZ1, SSNA1, ADGRA2, FOXA2, RNF183, PAX6, ASIC5, SIRT3, ZDHHC18, PXMP2, ADGRF3, GSTK1, DACT1, ARAP1, MDFIC, GNG13, SLC9B1, TIMP4, NKAIN1, SLC2A10, PRKX, BZW2, ATP2A3, MS4A3, MPIG6B,
APLP2, MTHFD1L, PRRG1, ZNF521, IGFBP5, TCIM, BSPRY, TRMO, SEPHS2, COX4I2, FCER1A, JARID2, PPIL4, UBN2, THEM4, ACMSD, ANXA6, AIFM3, TAF3, HSD17B14, CA4, PTPRR, CHIT1, TRPV4, DSC3,
SNED1, KIF16B, ELOVL2, TIMM17B, F5, PSPC1, CASQ2, SNAI3, HELZ, PHYH, SMARCD2, A2M, B9D2, PTPRZ1, LOC100507656, CDKN1A, EFR3B, GLIPR1L2, LARP6, PAXBP1, GRID2, FOXP4, SLC16A4, CEP76, TBC1D8,
ASPH, ABL1, FAF1, CPN1, PTAFR, EPS8L3, ITFG2, PLCB4, CCND1, INPP5E, POU2F1, ACOT2, CYP2C8, SLC1A6, HR, RIC1, CNTF, SLC4A4, SMOX, TRPC3, SHPK, COL4A5, FAM107B, DUSP10, KCNC1,
ABLIM1, PRPF38B, TAX1BP1, DHTKD1, CDC42BPB, NUDT12, ERLEC1, PCDHGA7, RDH11, NAAA, DIDO1, HSD17B2, LMBRD2, KNDC1, CPM, WFDC2, EDAR, PDE5A, AGPAT2, SDHAF3, KDM3A, NUP107, HYAL4, SYNE2, MID1IP1,
STK17B, SMARCAL1, PCSK6, LALBA, CYBB, ANKS6, EFNA1, FNDC10, KCNT1, NEUROD2, HSPA12B, CCDC63, NKAP, MANSC4, STRN3, TMEM266, GMIP, GCM1, F13A1, LGI4, LCORL, RNF19B, DNTT, SLC9A3, MTSS1,
SETD2, CDC42EP4, YIPF6, MTCL1, ZHX3, POU2AF2, DIPK2A, PCNX4, GAMT, GPR63, C8B, RTEL1, HOMER3, RAB5B, DGKD, ASB2, PSD2, LHX1, SPINT1, ETS1, COL8A1, PTCHD1, UCMA, MMP23B, C6orf141,
ZFP42, C1QL2, GRIA4, TRPC5, HIPK2, DPF3, GSKIP, TOLLIP, MS4A5, TSSC4, MRC2, DELE1, SYNDIG1, ROMO1, PAICS, CD6, ADGRG4, LGALS3, NOTCH2, MAP7D1, DUSP13B, GPC6, KIT, LCAT, CIPC,
COL2A1, CCDC106, PES1, RHOBTB3, SAA1, TJP2, CNOT1, NOTCH3, TMEM230, ZNF687, DNAJA4, TDRD3, PRSS23, ZNF790, VWA3B, ZNF174, HBEGF, GDF10, DCAF10, TEX261, CORO2B, NOL10, SVIL, PLPP6, SPTA1,
PLEKHD1, SH2B1, CCDC126, SLC9A5, ZNF502, XRN1, GATA6, S100A9, FKBP7, ZMIZ1, RBP1, COX11, MELTF, FMOD, JPH4, C2orf80, SH3BP5, HEY1, OTUD7B, EPN3, EFCAB11, SOBP, LSM2, MED19, NIPAL4,
DCBLD1, KMO, OSM, GLMP, PLCB3, CHN2, APPL2, HTRA1, ARHGAP26, TP53I11, NME3, GGN, HIVEP2, PSEN2, TUSC2, UBE2M, ELAVL3, MAN2B2, TCN2, WDR82, ACE, ADRB2, REX1BD, ZWILCH, PCDHGB5,
AP1G2, PLEKHO2, GRM4, COX6B2, OCA2, HIF3A, ENDOV, TMEM108, MYBL2, KIRREL3, SCN5A, ADGRE1, NT5C2, METRN, COA5, E2F1, VPS9D1, CBFA2T3, GAL3ST3, MCOLN1, CLDN17, CDC42BPA, GJD4, TMEM44, SMG1,
NCOA2, APOM, PLEKHG6, TAF1C, FXYD1, CD9, SCYL3, CRHR1, CCDC59, GAREM2, RHOG, NT5M, VAMP4, TMEM252, PTGIS, TXLNA, PINX1, SDR9C7, ARFIP1, TFAP2B, FETUB, ADGRG7, FSHR, CDK5RAP2, SMARCD1,
BMP6, SLAMF9, ECM2, EZH2, WDR43, CDT1, CSDC2, ALKBH5, DNAJC15, ORMDL3, SLC24A5, GPR108, ARHGEF17, ABCA4, SLC1A3, IFNE, POPDC1, MAP4K1, CALHM2, TFB1M, PAQR6, PHACTR2, GPN2, ZNF282, RDH5,
SLC35C1, NUDT9, KRT18, CDK16, CRTAM, ACAD8, YIPF4, SPATA46, MST1R, CSRNP2, REC8, DDX5, EPHX1, DAO, ARHGAP5, CHST9, DNM3, F9, GHSR, SLC29A4, KATNB1, LHPP, PI16, PROK2, CCR8,
PALM, PTCHD4, LGR4, SLC20A2, HILPDA, EPG5, REV1, GFM2, GRIK2, FZD4, KLF11, MGAT3, C8orf76, SSU72, KCNK13, ZC3H8, AGBL5, CDK5R2, THYN1, COL27A1, PHACTR4, HEYL, ATXN7, PGLS, SOX14,
USP36, C16orf86, KANK2, GIT2, ERBIN, C1RL, POLE2, SUN1, MYO1C, NCOA1, TMEM69, ASB5, MAN2A2, WIZ, RAB43, UBE2L6, NHERF1, CAPN13, PLCXD3, MYH14, TUBE1, CNIH4, PHACTR3, CLDN2, RHEBL1,
CEP70, LXN, CDH22, DUSP9, PIGA, ABHD16A, PLPPR1, LTV1, CDIN1, MRGPRF, AGMO, CRYBG2, ESS2, CREM, P2RX2, TPK1, CHRNA9, ASPN, TMEM243, RS1, ALDH1L2, ZNF641, ZKSCAN3, TNFSF4, BHLHA9,
TNFSF12, ZFP28, B2M, NRROS, MIA3, IL12RB2, DMRT3, ELK3, SLC39A12, AAAS, AP5B1, ZBTB24, PLXDC1, POU2F3, UTS2R, MPEG1, GLS2, SYBU, HOXC13, AQP4, FREM1, SLC2A5, ITCH, SHTN1, FSHB,
SCO1, ACKR1, PTGER4, NAALAD2, PDP2, SLC47A1, RNFT1, ROBO4, HTR5A, FBLN5, TMEM109, PLTP, SPOP, CXCR6, DNASE1L3, TRPC4AP, TIMM44, BID, ARHGEF37, CDH3, CGRRF1, MCCC2, MRPS24, METAP2, SELENON,
BTF3L4, HEY2, SSC5D, TAS2R1, TTR, CAB39L, FBXW8, PCIF1, SCYL1, SPTLC1, DRP2, OSTN, CYSLTR1, HSD17B12, FBXL21P, DPEP1, ASGR1, AP3S2, FZD9, HIBCH, MRPL55, LOC100129520, TSPAN11, PDCD1LG2, SCGB1A1,
TBC1D4, RNPC3, ST6GALNAC2, CILK1, HLCS, MRGPRX3, PROC, EIF2B4, HYAL3, KNG1, CCNO, CFAP119, PHC2, HPS4, ZNF445, CXCL10, NOL11, PACRGL, GPR34, SOWAHD, SPINT2, CYP2C18, PIGC, PSCA, SPRY3,
LIN7A, LRRC59, POLR3E, RBCK1, BAZ1B, OAZ3, NCAPD3, CLIC6, UNK, TKFC, CBLL1, CLEC11A, PICALM, TMEM221, PCDHB1, TRIML1, GOSR1, ARID5A, INPP4A, POGK, CERK, PHOX2A, EDNRB, COL18A1, ARMH4,
CASTOR1, TXNL4B, TRIO, DDX46, LUC7L3, GNMT, TXNDC2, FKRP, TRMT9B, FGD3, EHD2, GSAP, CSNK2B, ZBTB39, ZNF627, SNRNP40, AGFG2, RPAP2, ZNF280B, ARHGAP31, PLEKHO1, PLEKHF2, CEP126, LYSMD3, CCDC85A,
CASP7, CLDN5, RNF34, HCN4, SYT1, NAA30, GOLGA7B, LOXL2, CFAP298, ARFRP1, FIGNL1, SP2, SNRNP200, C3orf18, HAUS8, SLC22A8, HERPUD2, RCC1L, MED13, EHD1, RSPH6A, GARIN5A, TK1, PGPEP1, DNMT3L,
COTL1, B3GALNT2, SYCE1, COL9A3, COXFA4L3, TMEM144, NIFK, SPARC, HHIPL2, HEMK1, NIPBL, BTK, TCF20, BTNL2, CADM3, IQGAP3, SMARCC2, NNMT, FOXF1, DFFB, CCDC70, PAX2, RNF182, NTN4, LFNG,
MYBPC3, DIPK1C, TRIM25, ITIH5, FAM53A, KIF13B, TBPL2, NGFR, SLC46A1, IL6ST, SPATA21, TBPL1, CCL19, CABP5, AP1S3, PRELP, VEGFA, PPM1D, HOXA7, MTSS2, C1orf54, MYO10, VPS13B, SCAND1, CRYBA2,
PM20D1, TSSK2, REV3L, CSHL1, EN2, SRM, TWIST1, THOC2, BTBD16, HIC1, SLC7A10, CXorf65

Low expression (1843):
ZNRF4, FAM3C, PRDM4, BCR, RTL1, FST, COA8, DENR, FBXL2, NPB, MTNAP1, FAM228A, NUP205, DPYSL5, NR0B1, ANAPC7, PKMYT1, TCERG1L, TRAPPC4, BCL2, PTP4A2, SEC31A, BCAS3, FBXW2, PBDC1,
CLSPN, CFAP20, FSCN1, RAD51B, SMURF2, ATG5, CHMP1B, BANK1, FAM151B, STAU2, PITHD1, TMEM41B, GMNN, ASB4, MAGOHB, GPSM3, VAC14, ZDHHC22, COPG2, SOX11, VCPKMT, TYR, FCN1, CRELD2, CACNA1B,
MAPKBP1, STX12, PROKR2, NUDT11, RAD52, MID2, PRPS1L1, RGS17, LIN7B, AP1S1, BIN1, LYZL6, FARSA, CER1, PRICKLE1, SF3B1, COX19, GDF15, ZNF773, RPL27A, CPSF2, ERH, BCL10, BMPR2, ARMCX3,
ELFN2, AFF3, THAP4, LMLN, HAO2, LIPH, ALG5, VSTM2B, RPS18, RACK1, BRAP, KANK1, HMMR, ZFYVE16, MRM3, SMAD4, MYL12B, ZNF839, TLE1, OSCP1, RAN, TAF15, EMC8, CREG2, SLC25A51,
SNTG1, SPATA9, PNCK, MOCS2, WRNIP1, FAM171B, CCL5, DENND1B, RPRD1A, PRIM1, EHF, USP14, ESR1, SECISBP2L, TAC3, MRPL19, PRMT1, DPYSL2, CHP1, SLIRP, ANAPC2, CSMD3, TGDS, XKR9, PPID,
STK38, ASB7, FAM174A, NUP160, SRSF1, INTS3, SAMD3, FAM81B, PRPF18, TMEM179, TMEM127, UVSSA, TNFRSF14, CCDC34, UBR4, SPDEF, RND2, CCT6A, TCF3, ELP3, TMEM67, MED14, RNPEP, ANKRD11, SUB1,
PPP6C, GBP3, CAMKK1, CACYBP, FAM216A, NMT1, TTC7A, BRD1, MARCHF5, SRP19, GPR75, NEIL1, ICA1L, METTL8, TOP2A, RPL37A, PPP2CB, ZSCAN12, PM20D2, FAM50A, MAP4K5, LRP12, SREK1, KEAP1, NYAP1,
DNAJC25, MRM2, RPS16, BPGM, NIPA1, ARMCX5, SHCBP1, FGGY, DBN1, SLC17A8, PMPCA, MVK, CHN1, LY9, OR4K5, MLLT11, GRID1, KCNE3, AMPH, SLC1A4, EPHB6, SMNDC1, CASP6, SRP14, CR1L
